Organism: Saccharomyces cerevisiae
Source: YeastEnrichr library GO Biological Process 2018
Set type: genes annotated to a Gene Ontology biological process

Genes (9):
PHO23, SPT5, RIO1, RXT3, SPT4, UME1, SAP30, SIN3, RPD3

Gene list: negative regulation of transcription from RNA polymerase I promoter (GO:0016479)
